Organism: Mus musculus
Source: miEAA, GO Annotations indirect mature

microRNAs (19):
mmu-miR-344d-3p mmu-miR-466i-3p mmu-miR-298-5p mmu-miR-29b-1-5p mmu-miR-759 mmu-miR-362-3p mmu-miR-146a-5p mmu-miR-125a-5p mmu-miR-410-3p mmu-miR-543-3p mmu-miR-297a-5p mmu-miR-181a-5p mmu-miR-1192 mmu-miR-466m-3p mmu-miR-466o-3p mmu-miR-495-3p mmu-miR-344e-3p mmu-miR-466f-3p mmu-miR-329-3p

microRNA set: regulation of hepatocyte proliferation (GO:2000345)
